microRNA set: KDELC1
Species: Homo sapiens
Database: miEAA, miRTarBase mature

microRNAs (2):
hsa-miR-26b-5p, hsa-miR-155-5p
